# Enteric glial cell, Myenteric plexus

Organism: Mus musculus
Source: CellMarker 2.0
Tissue: Myenteric plexus
Condition: normal

Marker genes (5):
- Apoe (apolipoprotein E): experiment (PMID 33288908)
- Nkain4 (Na+/K+ transporting ATPase interacting 4): experiment (PMID 33288908)
- Sox10 (SRY (sex determining region Y)-box 10): experiment (PMID 33288908)
- Sox11 (SRY (sex determining region Y)-box 11): experiment (PMID 33288908)
- Sox2 (SRY (sex determining region Y)-box 2): experiment (PMID 33288908)

Papers: Diversification of molecularly defined myenteric neuron classes revealed by single-cell RNA sequencing. Nature neuroscience 2020 (PMID 33288908)
